Organism: Arabidopsis thaliana
Source: AGRIS AtRegNet

Confirmed direct targets, repressed, PMID 19286557 (1):
CCA1

Transcription factor: TCP11 (AT5G08330)
